Transcription factor: NFKB1 (nuclear factor kappa B subunit 1) (part 2 of 4)
Species: Homo sapiens
Database: TFLink, small- and large-scale evidence

Targets, continued:
SNRPE, YBX2, CD99L2, SLC24A4, RIBC1, DNASE1, METTL15, LEPR, DNAJC25-GNG10, SAMD4B, FAM193A, NBPF26, CLASP2, C11orf71, OXSR1, RPP25L, DCAF5, SYNJ2, LCP1, SF3B3, FAM20B, ATP13A3, LONP1, ZNF140, SEC23A,
ALK, SAMD14, HBZ, SUGP1, MESD, SPATA21, SUPT3H, PEAK1, NDUFS1, MEPCE, FAM168B, LTB4R, SUMO3, INTS15, OGDH, CALML5, PDE6D, AGL, APOO, WASHC4, PSMD12, ACSS2, PKNOX1, UBQLN4, TM6SF1,
SLMAP, CUTC, FAM184A, TNFAIP2, ZNF672, DSG2, SP1, PRR34, TMLHE, RMDN3, SLC25A37, POLR3H, CDC42SE2, HK2, TSPAN17, ZBED8, TTC9B, KEL, INSL6, FFAR2, TEP1, RYR3, ZNF562, DNASE1L3, LUC7L2,
TRAJ49, DENND4B, MED26, UPK2, INTS5, SLC2A1, CCNT1, SERPINA7, ZNF358, CPNE4, NPHP1, PRB3, HLA-DPA1, C1orf53, RPA2, OGFRL1, TMEM256-PLSCR3, EXOSC9, UNC13C, DNM1, ZNF891, GRAMD1B, CALHM1, OCIAD1, GTF3C1,
KLHL27, PIM1, HLA-F, CNTF, ZDHHC9, ZNF197, WDR64, GCSAM, BIVM-ERCC5, BTBD3, CPOX, DMC1, LTB4R2, CEP83, CERK, MCPH1, PGS1, GLI4, EFNA5, MCOLN2, CFAP20, TOB1, DOCK9, CBR4, ZKSCAN8,
BAG5, GPD2, GRAMD2A, METTL26, TAFAZZIN, SNAI2, RASL11A, MOXD1, ACOT7, PKD2L2, WDR89, CHD2, SSH1, TIMM8B, TUBG2, SIX5, GMEB1, WASHC5, STIM2, NCOR1, LRRC55, MED17, DOLK, POMK, EFEMP2,
DARS1, C15orf61, ZNF35, DBNL, HLA-DMA, EIF3A, SCLY, RSPRY1, ANXA2R, COMMD4, SLC12A8, SRD5A3, ZNF177, VGLL4, ZFTA, BCL2L14, RORB, ETFRF1, RSBN1, BRF1, RUFY2, SRPX2, UQCC5, PADI4, CNTN1,
CCDC127, UST, CDKN1C, PGF, ROBO3, LIPT1, PDLIM1, CCDC7, CSHL1, SLC12A9, PCNX4, MALSU1, FAT1, EPX, PACRG, LACC1, AHR, SAMD9L, USF1, VPS54, CD200R1, YBX3, TRIM46, OLR1, OXR1,
TLK2, ZFP37, LRP5L, SEMA7A, B9D1, PSMB4, ALG3, FGF21, TMEM187, LCOR, CFAP52, KNL1, RIMS2, IBA57, MCM9, INSR, CYBC1, FAM229B, GZMA, HECTD1, MANBA, SPMIP8, CCL16, TESC, SMURF2,
ELN, FCER2, TRGV5, SHROOM2, SPMAP2, CLCA4, RAB5B, HMGXB4, UBE2M, H2AC7, OR13A1, ACTN2, GPALPP1, CCDC102B, MAP3K10, CMPK1, CLCN2, ZNF138, RPS11, OR10H5, CNOT2, POP1, PRDM15, EMC4, ZBED5,
BCL2L12, SCCPDH, ZBTB37, VMP1, UGT2B7, FAM120A, CREBRF, MNMIP1, UPF1, STXBP5L, MRPS11, USP31, SLC16A5, RIMKLB, MED21, NWD1, SYCE2, RNF122, ANKRD52, TMSB10, PYDC1, SCAMP5, LYPD3, APC, B4GALT5,
EEF1AKMT1, CD48, UBA1, ABCD2, TICRR, BCAS3, CD151, PKMYT1, ZBTB45, ALDH6A1, IGHV3-43, IMMT, FGF19, FKBPL, CBFA2T3, MAT2B, NSUN3, SOD2, PRKCE, B3GNT7, JOSD1, M1AP, ATP6V0A2, TTLL9, TMEM240,
MLLT1, MFF, DAO, RNF126, USP36, CADPS, PARP8, SAMD11, SRP14, USP14, BTG3, CLIC1, RAPGEF6, PLK1, NR1H2, GOLIM4, SRSF3, DPM3, BIN3, UBAP2L, PAN3, VKORC1, AGTPBP1, E2F6, CRTC2,
PDGFA, ASXL2, R3HCC1L, VILL, PYM1, TRGV8, MROH1, SH2D2A, USP12, MAB21L1, ANKRD31, RAC2, TRBV5-6, ZSWIM3, RPS6, IVNS1ABP, GEM, PAWR, C17orf67, TPRKB, ZBED3, ASB4, PES1, SH3KBP1, HSPD1,
OR4D11, TFDP1, TXNRD3, TMEM269, GLRX, ZNF765, ADRB1, DPF3, GAS7, PPP4R2, FAXDC2, RALGAPB, SYNGR3, ARMC6, PKP4, MAP3K11, EPO, PDZRN4, UBA52, RB1CC1, ZNF764, RFXANK, IZUMO4, MRPS14, MLF2,
TBC1D4, GNPTAB, ADM, FNDC3B, DCBLD1, RASSF4, ZNF385C, AGBL1, PSMB2, AURKA, LRCH2, ZMYND12, MAGEE1, THSD7B, EEIG2, AMIGO3, ZNF165, LIN52, ZBTB41, ANK1, TRIM24, ERN1, DDX3X, ZNF485, DOK6,
TTK, ZNF496, RNF39, FSAF1, FHOD1, P3H2, SUV39H2, PAMR1, ZNF746, RMDN2, EIF6, AP2S1, SLC66A3, CYB5A, C10orf120, TRIM65, TANGO6, C9orf72, TERF2IP, SLX9, SOST, PYCR3, THBD, CDC7, SERPINB1,
C9orf85, PCNX1, ACTR3, ZFPL1, RGP1, EBI3, PHF11, YWHAG, CA14, TPST2, TBX20, MSI1, CSNK1D, TMEM131L, ZNF658, SBK1, NECTIN1, ASB6, DLG1, HSD17B4, MANSC1, STAB2, SLC16A6, TIFA, ARHGAP20,
RBSN, AK3, MID2, RPL41, NT5C3B, PRNP, DRGX, SNX8, MTPAP, SH2D7, MBD5, MASP1, TPK1, CDC34, TGFB2, TENT5C, TRIM47, ZNF253, HES5, CA13, GOLPH3L, PPY, FBXO4, C1RL, MBP,
SLCO1B3, TCF4, BAZ1B, GRIN3B, KRT14, PTPRB, PRDM1, STRADB, APRT, HPDL, KYAT3, OR10P1, HERC1, PPP1R1B, TSGA10, ITFG1, PLEKHH3, ASPDH, GFM2, MTFR2, CERT1, ZNF559, NCOA2, MZF1, H1-10,
NECAP2, TMED3, TIA1, SC5D, RNF5, ARSL, DYNLRB2, FIBIN, ETFDH, TBX15, SUPT20H, CCL28, CCR5, DCLK2, SLC25A26, IGKV1D-17, PDCL3, C1D, CHMP2A, PLCB1, FAM81A, ARPIN, PDGFD, OCIAD2, SULT1C2,
HMBS, ALDH4A1, CYP19A1, PEG10, PTEN, TRBV27, ZNF587B, GAS2, DOCK11, TNKS, MMP10, LARS2, NPPA, NFKBIB, PRKAR1B, ANXA1, KCTD2, ISCA2, FAM168A, POGLUT1, TEKT5, KIAA1671, TOX2, SPAG5, TSPAN13,
CNKSR1, SF1, LYAR, EPB41L4B, BBOF1, TMEM138, ANKRD22, SS18L1, KATNAL1, PPL, PPFIA1, KLK3, EGR2, KLHL21, PRKRA, TTL, INPP4A, AKT1S1, HTATIP2, IFI35, TMC2, ESYT2, CARD17P, EED, CCDC112,
LITAF, SYVN1, ID3, FOXN3, SGMS1, EXPH5, FBLN7, MRGBP, PSMA2, RASGEF1C, PSMD11, QPCTL, LGR4, SLC2A13, GNAI2, ODF2, UGT2B11, H2BC17, GRID2IP, FTSJ1, TALDO1, EXOSC1, SRCIN1, SLC75A1, MRTO4,
IFI27L1, ZBTB5, BANF1, CYB561A3, ZNF324B, UBE2V2, ZNF510, DIPK1A, SPEG, DMTF1, PCGF1, RASSF2, ANXA6, SMIM15, ZFAND4, CLCN1, RAD9A, RCAN3, TMEM94, ADCY2, PHF20L1, TBCC, PNPLA6, E2F7, TBC1D20,
MADD, ANKRD24, ADAMTS10, SURF6, PNCK, CBY1, MDM2, NUDT17, INO80C, TERB1, IL13RA1, CUL4B, ARHGEF37, CRY1, BRD3, KIF1B, CLCA2, SPECC1, MRPS35, H2BC5, UAP1L1, CBX2, KATNAL2, SRGAP2, TBC1D14,
KLF13, CFB, MEOX1, PPP1R7, PLK3, TRIM39, TTBK1, SPPL3, CLSPN, MOSMO, TAF2, PEX3, CALR, SLC25A3, CCNE1, HECTD3, WDR76, UGT2B17, PARN, SCN5A, TSPAN15, PACRGL, PRKAR2B, PEX11B, DPH2,
TBR1, SLC12A5, SMIM29, CARINH, C12orf60, SMIM12, DLGAP1, TNFSF14, OTOGL, SH2D4B, C16orf90, EFCC1, TRAV8-6, DTNB, MS4A2, GOLGA2, MAB21L3, DHX15, CECR2, ZMYM5, CCDC33, CCDC88B, TMEM268, GORAB, RAC3,
MRPL46, CHRNA1, PCDH15, CELA2B, STUB1, RAN, SRRD, FJX1, SRR, FOXD1, C1GALT1, ELP1, CDKN3, ASH2L, SH3TC2, SPOP, LINC02694, PAIP1, BSCL2, RGS20, NPC1, EIF2S1, APOBEC3B, LZIC, ZBTB24,
COMMD9, LZTFL1, SLC37A2, LASP1, OSTF1, NIPAL3, CHRNA5, BCL2L11, NSD2, TMEM170B, ZBTB22, SNX31, HEBP1, CHCT1, DAD1, MFAP3L, EIF4G3, SLC39A14, SERPINI2, PAK2, TBC1D5, MLXIP, LYZL2, MTURN, CLDN11,
MRPL15, WRAP73, COPG2, RRP7A, DUSP8, RANBP17, SPARCL1, KCNJ13, OR2L8, DIS3L, PSG9, CDK12, FBXO46, WDR36, ACVR1, LDHAL6B, ZNF33A, WFDC10A, TRIM23, PLCD3, C9orf78, MMS22L, BCL6, COL21A1, KIAA1586,
NFU1, KCP, MYO9B, PRPS1, TSPAN14, GAB1, TMEM245, DENND2B, ITPK1, ZNF670-ZNF695, COG3, ANP32B, NDUFAF2, KRT17, ACBD7, ZYX, TGFBR3, PSMA3, IL11RA, PPDPF, NEDD9, CNIH4, NEK3, ZNF169, NMRAL1,
RPTN, HMCN2, SOX17, HMGN4, ZFYVE1, MGARP, SWI5, CD68, MSN, MPV17L, SREBF2, VPS33A, RAB23, SLC22A8, HBG2, KIF3B, TMTC4, ZNRD2, MRPL14, CCL2, HEATR4, NCR3, SLC38A9, ALG10B, CHIA,
JKAMP, UQCC1, FAAP20, SNX24, KTN1, SIL1, TBC1D24, SMOX, PDZK1, CHLSN, TGFA, LMO2, HIRIP3, GEN1, ZMYND15, MROH5, CNOT7, FDPS, KCNK1, GTF2A1, TTC17, HAUS8, EEF1AKMT2, RPRD1B, IPO13,
FARS2, LYRM7, ITGA4, TNFAIP8, ASTL, SYCE1L, CRLS1, CCBE1, FRS3, HIVEP1, EPHA6, TYMP, RAB6A, PTPN6, C2CD3, IFT140, SGK3, LHX9, SDR39U1, ELOVL4, SYNJ1, ARL10, GNAI1, TEAD4, ZNF132,
TBX2, WFS1, SLC9B2, PIGBOS1, KCTD19, CWC25, ZMAT1, ZCCHC7, POU2F1, NUF2, BAG6, RPS19BP1, USP11, SYK, ATAD3A, MAP3K7CL, IGHE, RAB5IF, PSMD4, DNAAF10, MSL1, CCDC191, C20orf202, LYRM2, CRYZ,
SDE2, CCDC141, ABCF2, ZHX1, SH2D3C, GRAMD1A, DBI, MUC22, PLSCR5, HERC4, ZNF862, TAB2, UBE2E2, ZBTB4, MTO1, BROX, ZNF628, GNAT2, CREG1, TOMM5, MRPL3, ZFYVE9, RABAC1, CXCR6, GPR152,
EIF4ENIF1, CNTNAP3, TDP1, SREK1IP1, CSTF2, MYSM1, SON, NTNG1, MOCOS, RUSC2, ATN1, PPP1R21, ZC3H4, COPS2, PFDN5, KIAA0825, TRIM58, GRHL2, USP38, GPLD1, XPO5, AKR1C3, MANBAL, C3orf62, GALM,
NR1I3, NAXE, ERICH4, RREB1, CEP43, CHUK, LRRC37A3, RGSL1, CHST7, TIAM1, SH2D1A, DNAJB1, ZNF221, VSIG10, SALL1, STING1, OSBPL9, ATP6V1B2, TPRN, PIGC, EHBP1L1, ACOT2, VWDE, SAYSD1, SDR16C5,
DOCK8-AS1, ANKRD34C, ZNF630, GNB5, TLK1, TMEM205, BSN, ZNF573, EPS8L2, AASS, ANXA11, MRPL45, PA2G4, AGTRAP, REX1BD, EEF2K, TAB3, CALB2, ACTR10, LTB, SESN2, ZDBF2, P2RX4, PRORP, PHLPP2,
PPP5C, LRRTM3, OTX1, OGFOD3, CHKB-CPT1B, NID1, PPP1R35, USP25, ILK, CREBL2, SSUH2, ZCCHC4, VSIR, PTGR2, ITGB3, ZBTB1, MYO19, ZDHHC18, OR10S1, KIAA1549L, RASA4, XRRA1, MOB2, RPUSD2, CNOT10,
MRPL47, PHLDB2, MAMSTR, FADS3, SLC10A6, GRM4, LRRC63, CCR10, HOXA10, MINDY3, NEURL2, TRMT10A, MEF2C, NFKBIZ, ORC5, TRIM56, XDH, MARCHF5, MYB, ERO1B, NRL, PRR11, TMEM11, UHRF1, DPYS,
CCNA1, DAXX, SORL1, MNAT1, TM4SF20, ETNK1, DDX28, LUZP1, LAIR1, WDR41, TCF20, STXBP1, PADI2, MBOAT7, CCDC190, SOCS7, ABCD3, SNORC, ACTR8, RNF215, OR2M2, FMNL3, CYP2E1, ADGRB2, HAUS6,
RNF149, DET1, RHOBTB1, PREB, TIGD2, TLR2, CCP110, MIEF1, TRAJ48, SH3RF2, COL13A1, SLC26A6, KIFAP3, DLG3, ZNF654, EXD2, MYH2, MAN2A1, GBP2, WDR19, CACNA1G, KITLG, PSMB6, ING4, LRIG2,
DR1, MBNL1, DCAF16, CPM, NDUFAF1, MUC5AC, ZNF565, RNF40, VSTM2L, NDUFS7, FNDC8, USP33, PRKCI, TTF1, MFSD2A, TRIAP1, CROT, ADAP2, BARD1, VGLL3, CPD, SWAP70, MAP2K5, NKIRAS1, MCRS1,
DUSP9, SPRED3, PHKA2, CNPY4, OFCC1, STXBP6, SEC23B, CHAC1, BMPR1B, KLF2, COIL, TBC1D23, PRKAR1A, OFD1, ACAD9, NKAIN2, ZFP41, PRR18, CDHR3, ZSCAN5B, NXPE4, PSKH1, MAPRE1, PAIP2, TCF25,
USF2, OR6V1, ENPP3, ZNF527, SPATS2, RPS28, ZNF419, PLCB3, KSR1, COA5, TRMT61A, NIPSNAP3B, ATXN3, BOC, RABL2B, ZNF470, VAMP4, MALT1, SHPRH, ACADVL, PRSS1, RPS6KB2, RRS1, CLK4, GRK6,
ZMYND11, MEAF6, TACO1, OR2T6, SHC1, SLC22A3, TOP2B, CD79B, CMTM6, SLC25A30, WDCP, STK26, SIRT2, NEK2, CEMIP, OTUD6A, TIPE2, CIMIP2B, RP9, MIS18A, PHLDB3, PRPF38A, SGPP1, STOML1, UNKL,
HCST, QRICH2, SLC38A11, CFAP43, KIF13A, CATSPERG, ARHGAP12, NUMA1, OBSCN-AS1, SATB1, TTC39C, LRRC74B, SNAP25, CFAP91, ADPRH, UBR2, HLTF, CTNNA2, RECQL5, DIMT1, DDX21, PRRX1, TK1, VLDLR, HDGF,
MRPL27, ZNF226, SFXN3, RNFT1, NOP58, FYN, OAZ1, RNF135, CST1, SP7, CRACR2A, DLX6, ZMYND8, ARPP19, GRB2, FERMT2, LAPTM4B, DUSP5, CHST10, RAB3IP, ZNF691, TAS2R60, POLG, NDUFA13, SSBP2,
ESCO1, EFHD2, TMEM140, ATRNL1, DUS1L, DAB2, RLN2, PIGS, ESCO2, VMA21, TP53RK, PTPRE, WAPL, ADM2, FBXO33, NUDT14, MROH2B, CLSTN1, DMRTC2, EIF1AD, GPX4, TMEM35B, EIF2A, MRPL40, PRR14L,
PTX4, ZFP14, LBH, CLEC9A, LAMB3, ALOX5, RAI14, DEFB104A, CISD2, ARHGAP9, EPHB1, SOS1, LAX1, HNRNPUL2-BSCL2, BCL2L1, RING1, TLR7, PM20D2, ZBED4, GTF2F1, RAB6B, RBMS1, NBL1, SORCS2, ARRB1,
SPATA6L, CD69, TMTC3, UFSP1, APOBEC3H, BAMBI, PPP1R2, ITPR2, USP1, G3BP2, KDM4A, RPL36AL, ITCH, COL2A1, DUSP15, FAM8A1, WWP2, DCN, RPL22, IGKC, CYP2J2, HOXB13, ATF3, MACROH2A1, NCAPH,
ITPRIPL1, WBP4, XRCC5, TSPAN9, MYL11, EMG1, RPL3L, PPP1R13L, SNX30, HNRNPAB, EXOSC2, RRP36, HERPUD1, ADAP1, C1orf35, COL6A1, NGLY1, ZXDC, CD37, USO1, VIRMA, PAX3, NKX3-2, CHTF18, CD226,
ERI1, MAP2K6, PDLIM4, PLEKHB2, GCSH, TOM1L2, KIF5A, EXOSC6, TMEM52, CDC25B, ZNF280C, ANKRD11, ITGB4, FOXO1, WDR73, MERTK, KRT79, TRMT1L, MEF2B, FAM174B, AKT3, ZMYM4, FAM241A, SPC25, KRT6B,
ABI3BP, RIMS1, LSM10, FIBP, MBD1, FHIT, TMEM121, ACER2, SPATA24, EME2, XPO7, WDR26, SP2, RBM10, UPF3B, NLE1, CBX3, PCDHB7, IREB2, EPHB2, CTTNBP2, IVD, KBTBD6, ZNF8, ST18,
SELENOH, GLI3, GPATCH4, MYH15, ZCRB1, NEUROG3, USP6, PGLYRP2, UPP1, ARL2, SCML4, GPR150, CCL4, CLMN, PSMC2, ME2, MRI1, RBFA, CDKN2D, ARMC5, PPM1J, ZNF783, ATP23, EMX1, GDPD4,
GNA15, ARHGEF4, WBP1L, RSPO1, ZGRF1, EPB41L1, IFT56, TMEM154, OLFML2A, GATAD2A, PLEKHA1, SERPINE1, ADCY6, TVP23B, GLO1, ANAPC15, SH2D3A, SASS6, RXRA, SERPINI1, NUDT16L1, GNS, MICU1, AK9, H2AC14,
PEBP4, C8orf76, FUT9, SCN1B, UBE2I, DEXI, F5, IRF2, SP4, NR2C1, DPH1, FGGY, TUBA1C, ZNF512, ASXL1, LRRC75A, GABRB3, PLAGL1, NAT10, PNN, A4GNT, RBFOX2, LTO1, ITGA5, CARHSP1,
TAF1A, NTN4, ANKRD33B, TNFRSF13C, PFDN1, POU2F2, DMD, INPP5J, ZDHHC6, ERICH1, FCGR2A, MPPED2, JUN, ZNF195, HDAC3, ADAM11, PIK3C2A, BNIP3L, ZNF467, PPP1R3D, IQCE, ULK4, MBL2, HOXB2, LRRC8C,
ZNF597, DEFB115, DGAT1, GDPD5, CRTAM, C5orf15, ACOT13, OTUD6B, MARCHF7, PRKAG1, DAPK2, ALG9, CTPS1, GZMH, NIPSNAP1, SFI1, ZSCAN22, KLF11, GGA3, ZNF572, CSN3, ARMC7, C16orf78, LCE1C, CPNE1,
P4HA3, EPHB4, POLA1, ANKRD29, SGTA, SBF1, PLAUR, MED6, NFXL1, EIF4A3, MAP3K12, RUNX1T1, SERPINA4, DNASE2, TLN1, LANCL1, ANGPT1, ZNF91, ATP6V1C1, YWHAQ, FMO4, FBXO36, MYO1D, WIPI1, PEX19,
PIK3CB, FBXL14, MVK, HVCN1, GLS, PTPRN2, TNRC6B, ZCCHC18, ANKRA2, LRRC26, OLFM3, CCSAP, LRRTM1, DALRD3, SCAF11, PPP1R10, SOD3, SYT8, TMEM39B, GRIA1, LNP1, COL1A1, RPS14, COX4I1, ANKRD37,
METTL21A, METTL14, SUSD2, TTLL6, ZBTB18, ETV4, RHNO1, SAMD3, REG1B, NCOA6, YIPF6, ABCD4, FASTKD2, TM9SF4, TRMT2A, DDX31, DDA1, ADPRM, SERTAD1, LGALS8, ST8SIA1, PPP3CC, RGCC, IQCN, FASTKD5,
ADORA1, C19orf47, CS, NICN1, ZBTB39, ZFAND2A, TBC1D19, TSEN2, FKBP8, MYO10, ERVK3-1, WBP2NL, RAB20, LRCH3, FSTL5, CCNA2, DNAJC27, RUNX1, DENND2C, SUPV3L1, TRIM69, GET4, ERCC5, MOB3B, RBCK1,
PLD1, BHMT, PLCD1, CUTA, POLG2, PPCS, NCAPG2, LRRC3C, SCAP, SH2D6, RIOK3, CCDC85B, NEUROD2, ITGB3BP, CDC73, CTSL, MAP4K3, HELB, RNF170, C11orf98, MRAP2, CYP4F22, TRAK2, CHN1, FCRL6,
MFAP5, SEC16A, CLPTM1L, HYAL3, SFXN2, RAB5A, PATZ1, NCOA3, SPG11, RAB27B, CLN6, STX16-NPEPL1, RPH3A, FUNDC2, TMEM178B, CYP26C1, TYW1, CASTOR1, FRMD4B, CEP19, STK16, ZNF263, SLC35E4, ESRRG, ZNF345,
NT5DC1, ANAPC16, UQCRH, UQCC2, CEBPG, MGLL, MTMR10, ANKRD13A, SEC14L6, ADAM33, CLDN5, FSCN3, SPDL1, MLH3, PXT1, PAEP, CACFD1, GPC5, TBC1D31, MPZL1, SH2B3, MUCL1, TIMM50, ACP3, CFAP300,
TEX48, CTXN1, TOMM20, PBRM1, DDRGK1, TRGV10, LIPE, FOSB, CRY2, SLC35A5, FIP1L1, MC5R, IGLV3-9, CHRM1, FGFR4, HSF1, SOS2, ZW10, RPF1, SLC50A1, RUFY4, WDR7, INSM2, ARHGDIG, ACSL4,
HDIP1, NUTM1, CXCL11, DCLK3, KDM2B, MARCHF11, NECTIN4, G6PC3, MED16, NAE1, IL4, SYN3, SLC7A6, FBXO7, LASP1NB, LETM2, PLK4, ASB9, NPY2R, RPL17-C18orf32, TRABD2A, WNT1, C6orf141, NUDT11, ORMDL2,
CBX8, BLVRA, ST6GALNAC6, QKI, ISX, UTP6, IMMP1L, IFNA1, ANK3, NISCH, ZRANB3, KLHL38, ATP2B1, SRRM3, NAAA, DCAF4, PDIA6, ITGA10, DNAJC15, PALM3, ZNF7, SEM1, GALNT18, NOP56, KIF5B,
TTLL5, ANKRD36, TP53INP2, VAPB, PRPS2, CSF1R, VEPH1, SHISA3, NDC80, STX4, USP24, HTR3A, NLRP6, HACD4, TMSB15A, TRIM22, FXYD2, ARHGAP39, IL40, ANKFN1, SLC9A7, CDIP1, IFT122, ECT2, MCC,
LDHC, IL4I1, ARHGAP10, RBL2, L3MBTL3, NHLH2, GGT7, TBX21, SECTM1, IL10RA, MAP3K1, MRPL57, PRUNE2, DEPDC7, CSRNP1, TRIO, PPARD, FUT6, PTGES3, MAN2B1, SMYD3, NFE2L1, CD163L1, KCNAB1, CFL2,
CLASRP, PTX3, BLVRB, TDP2, ZC3H12C, HEY1, TECPR2, RNF10, ACY3, CLCNKA, LYPD5, TUBB2A, RUNDC3B, PSMD5, GADD45G, WARS1, COTL1, IPMK, MCTP2, HSP90AB1, PLSCR2, STX11, RNASE6, INCENP, MAML2,
MAN1A2, IHO1, CCT3, NINJ1, SMC3, LRCH1, SMARCC1, TCEAL7, FCMR, PDE6B, SPRING, ITIH3, SETD9, GARIN5A, PLCL2, BRINP1, SCAF8, NRM, EPS15L1, GFOD2, LCA5L, RPL38, ZNF441, RPL27, ASH1L,
RAB30, RWDD4, ABL2, PMEPA1, TTC3, MAGEB16, GARNL3, KLKB1, EPHA3, EMC7, CAPN5, ADGRG6, GPR149, FOXJ2, RABGAP1, OR5AS1, CKAP4, RTP1, QTRT1, FAM204A, SYNM, PLAGL2, RTRAF, NUDT9, PHACTR2,
ZNHIT3, KLHL42, WDR24, AFAP1, GCSAML, DERL2, ENTPD8, FRMD1, SOWAHA, GPRIN2, SPIDR, MINDY1, LSMEM1, SENP5, IGFBP3, RDH5, UBE2K, PITX2, SPRR2A, ZNF184, STEEP1, RPRM, PAFAH1B1, TBC1D9, ZNF488,
ZNF70, NGEF, NPL, RCOR3, SF3A1, LIPF, SELENON, FUZ, SEMA4D, ZNF704, CIMAP1C, FAM47E, TIGAR, HDAC1, DAZAP2, PCDH1, GABRB1, FMO5, PRKAR2A, UHMK1, SCARA5, ITGA2B, GDF1, SCRT2, KHSRP,
GAS6, WDR46, PELP1, MUC3A, WDR31, GIGYF2, NSMCE4A, NUS1, SETX, GNB1, EIF3I, SHKBP1, TMEM120A, PMP22, RPL28, ARTN, INO80B, C11orf91, ZNF644, SORCS1, PAXIP1, CCDC28A-AS1, ATP5MC1, SARS2, ATXN7L3B,
ZFP62, PLEKHA5, TTI2, PSEN2, ZNF383, PACS1, TTBK2, SART3, ITIH5, NDUFS6, SLC35B4, PRTN3, PIN1, TNMD, PCDHB3, RABEPK, SLC39A1, NADSYN1, MMACHC, CTTN, BLZF1, C5orf24, LRRC42, MAP2K4, AMACR,
TMC4, LYRM1, ZBTB7A, ALDH1L1, PRL, FMO1, TPRG1, NR4A2, NUDT6, TMEM33, HSD11B2, RLIG1, POLDIP2, NAPSA, MEIOC, MPZL2, DNM1L, STRIP2, MRPS18A, SAFB, KCNC3, PAQR4, RIDA, GJB3, ATXN7L2,
RANBP10, TYRO3, VRTN, OVCH1, HOXB3, DISP3, RFX2, CLXN, ADRB3, DHX35, AIMP2, EIF2AK1, CBLN3, ST3GAL3, GTF3C6, MT-ND2, SLC26A4, RUMY1, HMGCL, GLB1L3, LRRC27, GUCA2B, TEX12, UNK, TYW5,
MED7, GSPT1, FANCB, CRACD, ARL6IP4, TCF7, SETD1B, ACOT11, CTSV, ENTPD7, ARID4A, ABCB10, ARMCX4, YAP1, USP32, BEX5, USP45, CENPB, IMP4, LATS1, NSMAF, KANK2, ASPSCR1, SSRP1, RTL5,
RTEL1, PRDM14, CTLA4, SGCE, ARHGAP32, CNST, NATD1, OCLN, CEP350, MT-ND1, CEP72, ATP1A2, GRIN2C, MAX, MARCHF3, WFDC12, NPAS1, ENO2, EPS8L3, PSAPL1, RBX1, FAN1, SIRPD, MYL4, BGN,
ZC3H10, TTC27, RTKN, CDKN2AIP, CIAPIN1, ARL4D, ARFGAP1, GASK1A, SUSD6, CA11, BDKRB1, ZNF430, PPM1K, HMGB2, JADE2, MND1, MIF, SRP19, MEA1, FOXA1, PER3, FUT8, TCEANC, SELENOV, BRSK2,
BIRC5, PSPN, JUNB, NOX1, ELOVL2, PLA2G4D, TOPORS, LMO7DN, TAFA2, HMGCLL1, NOP16, CLK3, ZNF526, ADAMTSL3, IL15, ZEB1, TPD52, DGCR2, DENND1B, PHF20, ELOVL1, SMIM36, TRPA1, CTH, P4HTM,
MROH8, MORC3, MAP7D2, TELO2, IER3, TNRC6A, SYS1-DBNDD2, CYREN, ZCCHC12, IKBKB, ZDHHC23, MRPL52, APOBEC3G, PKN1, BORCS5, ADRM1, ELOA, SPATA17, GGA2, GALNT11, SPTY2D1, BCLAF3, ODAD3, LMNB2, ZMYND19,
RICTOR, MRPL19, RABGEF1, THAP11, AZIN2, SF3A2, HNMT, IGSF1, CCNY, FCRLA, TRMT6, THAP5, OR52E4, CDK5RAP2, ARHGEF2, FASN, TMEM62, MOGS, OR52I2, RRBP1, GTF2B, TRPM6, METTL3, REPIN1, NDUFB3,
ABAT, CD74, C14orf180, SMPD2, H2BC14, FLNB, SLC16A14, C12orf57, FZD9, SCYL1, KLHL26, GART, SMAD3, KCNA6, CAAP1, PNPLA7, ZNF286B, TXNDC12, CPT1A, SIMC1, LCMT1, YWHAE, OR13G1, GPR21, AIMP1,
CNTFR, SNCB, CELF1, FAM111B, SYT11, TMEM266, TLCD5, TTYH3, CCNB1, FOXO4, TMEM212, TMEM87A, NBR1, PIGT, MKKS, ACAT2, RAB3GAP2, ARRDC3, ATG16L2, CDC42EP2, RNF146, LMBRD1, ISLR2, RNF41, PLEKHA2,
SUSD5, CDH6, ABHD17B, BRD4, CCDC106, NDST1, NDUFB5, CDC25C, CAMK2N2, CNGA2, PNPT1, IL7R, FCGRT, FCF1, OR2B6, CSKMT, PXN, CFAP298, BRMS1, CDK17, DDX47, TNP1, MYOZ1, ZSCAN31, TRPM2,
ZNF84, MMS19, DCP1B, NLRP2, EIF5A, POU3F3, TBX3, MED4, ZNF772, MTBP, ABCG4, ROBO1, RBM8A, PRPF3, ORAI3, MAPK12, CAPSL, ACVR1C, NENF, ECPAS, TSPAN8, VPS18, OTUD4, SEL1L3, CCDC28B,
AMER1, CMTM3, CD27, STARD3NL, SIRT6, FN3K, TECR, SIDT1, TUBA1A, SPNS2, RPIA, RBAK, GSDMD, STK10, GDA, FAM117B, DUSP26, OGN, TMEM247, PRSS3, GPC3, JMJD8, MITD1, NAP1L1, RUSC1,
ELAC2, CATSPERE, FBXL22, DEPDC5, TASOR, CYP1A1, SSBP3, KLRC4-KLRK1, CHGA, FAM151B, CAPZA1, CFAP57, GIT1, HSPA1L, TMSB15B, HIBCH, TCERG1, ANKRD30BL, SPNS1, NUP43, ATP10A, EXOC3, CDRT4, ZNF98, UNC5CL,
MRPL58, WNK2, PSMF1, CD300E, NCMAP, FSTL1, EEFSEC, SMPDL3A, GINM1, TEAD3, FAM171A2, ATRN, MPV17L2, TBL2, METTL9, CSRP2, ARHGEF1, IMPA1, IL1RN, KRTAP1-5, KRT80, TMEM97, EXOC6, CPEB1, MED22,
TP53INP1, THAP6, CCAR1, CXCL10, LAYN, RPL39, PRSS41, BRAT1, UGCG, H2BC11, IPO5, PRRG2, CYP11B1, SURF2, GID8, LMLN, TERT, TFR2, NAV1, AGER, PIGW, TRHR, PLA2G4E, KAZALD1, IL17RC,
A2M, MYO1F, CRELD1, ARHGEF7, CERS5, PRSS23, DUSP12, ITM2C, EIF4B, KCNS3, BNIP3, SNRNP70, SCFD2, PTPN2, PSME2, PIGR, ARHGAP44, SEMA3F, HEYL, DDIAS, SHC4, PRM1, CLDN16, LMF2, MSMP,
CEACAM19, TAS2R14, DLL4, NOP2, ACTBL2, AP4S1, DHCR24, APOL3, OR6F1, TRAF3IP3, TINAGL1, VPS8, MCM8, LAMA1, PPIL3, MEGF8, MED28, POU3F2, SLC43A2, POPDC3, TMEM235, RSPH6A, VPS28, TCEA3, SHMT2,
INPP5A, GUF1, MAST1, AKAP19, ZFAND3, STK31, LFNG, HSPA1B, OSCP1, UBR5, RPL30, CLK2, MYO1B, CDC42, NAPB, POU2AF2, FOXE3, DNAJB5, RPL35, ALG1, PTGIR, RBM23, ZNF551, PLCD4, NDUFA9,
RBKS, LRRC8D, N4BP2L2, HSPA1A, HTN1, CDKAL1, SPATA20, SLX4IP, SH3PXD2B, PPM1H, CD4, ZC4H2, MCOLN3, SLC35G2, GXYLT1, TTC1, STOML2, TMEM68, NCEH1, B3GALNT2, SLAMF8, OR8D2, DYNC1LI2, GUCD1, GLRX3,
ASB14, VCF1, ZXDB, SCYL3, NOD1, TMUB1, WIPI2, ZNF860, HPF1, IGDCC3, TMC7, DYNLL2, SLC35F3, SULT1C3, NEIL1, TULP4, TMEM168, TMEM53, GEMIN7, BBLN, ACSL1, SPTAN1, ZNF689, CDH23, SPAG9,
NUP210, PIP4P1, DOP1A, GRSF1, PCBP3, NR5A2, PSMC3, GET3, CCNF, HPX, HSBP1L1, ZNF555, RAB3GAP1, PLEC, NSMCE1, DDX1, FEZ2, SAMD4A, C1orf74, ZNF655, UPP2, UBQLN1, SCOC, RAP2B, MS4A5,
WIPF2, DHFR, TYSND1, ZNF782, GRM8, ATP9B, OSMR, VPS13C, DPM1, ZFC3H1, ZNF277, S1PR5, GORASP2, SLC25A16, ZNF621, BCAS4, JMJD4, COL6A6, ARMCX3, DCP2, HNRNPA3, RAD50, ZNF217, DAW1, CXCL8,
KCNIP4, ZBTB33, SOX2, OSBPL10, ZNF136, S100A7A, RFC2, PLPP1, TRIM60, CPNE2, SERPINB6, ISOC2, SAV1, ZKSCAN7, CD28, MARCKSL1, PTPN7, GDE1, LUC7L, MSS51, ARFIP1, SESTD1, RGS2, CCDC125, PPP2R2B,
NLRC5, ABCC1, CRTC3, ZNF804B, PROKR1, CNR1, FILIP1L, RHOA, SMAD5, PIK3IP1, SIPA1L3, SHPK, SPTSSA, MYNN, C8orf82, DEPDC1B, BMP7, AICDA, PHOSPHO1, TREX2, ZNF133, LARP7, TJP3, MYRFL, TBC1D32,
C11orf68, TAOK1, HAAO, PRDM4, PRMT1, RAP2C, HTR2B, KRT81, TFEB, TRIM59, NXF5, UBIAD1, HOOK2, TRIP6, RGS1, EDNRA, SRSF7, GPR146, TRIP10, CCDC192, CPS1, BPHL, PLEKHA7, ABCA13, TAMALIN,
USP6NL, CIDEC, FAM50A, SERPINB11, PDE4A, NCS1, GLYATL3, UCP1, AIG1, PPP1R18, FCRL3, DEPDC4, ANKLE2, PDIA4, RAD51C, MARCHF6, ZNF460, GLUL, ARF6, MRAS, SELENOI, DNAJB13, PPIL1, AMBRA1, VMA22,
DOT1L, DNAAF6, RNF169, GPR68, NLRP10, SPAG1, IFIT2, ZNF623, RDH10, DDOST, DCXR, EPB42, PDE9A, ZNF605, SERPINB5, MZB1, SRA1, DRAM1, MPZL3, LTN1, PRODH2, GLYAT, KLK5, TNFSF18, PRKG1,
PMM2, RHEB, AMPD2, LRRC59, HPCAL1, MGA, OR7A17, SCMH1, C1orf50, DCTN5, RRP8, NOP10, MON1A, PSME4, ZNF786, LGALS1, ACAP1, RIOK1, DMWD, TCF12, TRAPPC13, FAH, NTF4, PBLD, ASPH,
MPC1, STK35, CIRBP, ARL1, RFPL2, MXD4, LIM2, RETNLB, KLHL3, NOVA2, PROX1, GRN, MAPKAPK3, NDC1, SLC25A45, PPP1R14B, OR52E6, PDIA5, PRR13, THNSL1, MEP1A, CCNC, ASTN1, NAA16, RSL24D1,
DBF4, RASSF8, C20orf144, SLC6A11, ZNF230, KRTAP9-2, BRCA1, NFKB1, ZIK1, ZNF737, MRPS18C, CNOT6, SAFB2, S100A11, TIMELESS, TRBJ2-6, PXMP4, TPGS2, LRP11, HSPA4L, GLP2R, HUWE1, ACTB, BRICD5, RNF216,
TMEM123, PCDHAC1, BOD1, KDM4B, GADD45A, HSD11B1L, ACVR2B, RGS14, CEP170, COPS4, MMUT, EVI5L, NF1, ROS1, FAHD2A, BCL11A, TMTC1, FGF18, RAB29, CMSS1, CFAP96, SPOCD1, SDK1, SMC2, SOCS4,
KIAA1549, MCRIP2, SLC44A3, NCAPD2, RAB4A, NSUN6, ZNF490, TP53I11, D2HGDH, EPN1, HDAC5, AFM, AMMECR1, AMZ2, DERA, CACNA1A, CHCHD4, USP4, ZNF800, VPS9D1, NPRL3, SAXO6, GEMIN4, RRAGA, CTU2,
CTSB, PPP1R11, PDZD8, TEAD1, ZFP36, GAR1, PTBP2, HABP4, KRT5, RTL6, WDR45B, NPR2, RBAK-RBAKDN, CFAP45, NOBOX, CXCL16, C8orf88, PSG8, ABCA3, SEMA4B, TG, AFDN, OLA1, ABHD14A, KAT8,
GVQW3, RAVER2, ATP7B, KDM5B, TRIM67, GABPA, MRPS27, COG1, FZD6, TOP1, KNTC1, PDE7A, NOL9, GJA10, MDN1, MMP12, DACT1, IKBKG, OBSCN, DIDO1, LRFN5, CCR1, OTUD1, SLC2A8, PEX12,
ZNF615, ACTRT3, GCH1, GARS1, ZNF225, ZIC3, CLDN14, NDRG2, NFATC4, LPIN1, NPRL2, HNRNPLL, SOD1, NSMF, IARS1, SWT1, CHCHD3, DNAAF5, LRCH4, DDX4, HNF1B, STARD3, PLA2G12A, USP39, ZDHHC12,
LMBRD2, B4GALT3, AP2A2, SCARB1, DNAJC3, GFI1B, CDCP1, SYNGR2, RETSAT, PTCD3, CBY3, HAVCR1, FLT3LG, IFT46, TRAV23DV6, PSPC1, HSF2, JAM2, DGLUCY, IL2RG, MCF2, HCFC1, SOX21, GLYATL2, CLK1,
FGD2, CCR7, STX18, FAR2, TCP11L1, KANK1, RAB4B, DTWD2, TBL1X, RBM34, BTBD16, IGSF9B, IQGAP1, SLC9A5, ANG, GATA6, H2BC21, RPL8, CAPRIN1, UBA5, WDR75, LPAR2, NIP7, LURAP1, TAS2R3,
TDRD7, PTPRK, LMO1, CHCHD10, ATP6AP2, REEP2, LRRC23, SLC39A4, VPS51, UBQLN2, MEGF11, ABHD14A-ACY1, CELSR2, MTRF1L, MRFAP1, RRM2B, ARHGAP45, TRBC2, ZBTB21, SEC63, CYB561, GPR143, CLDN6, C13orf46, CHMP1A,
DPCD, CCT8, STAT4, MRPS26, INO80D, HRH2, PTPRC, SLC22A1, GPR157, ZNF75A, AMOTL2, ZC3H6, ANO6, NUMB, ORMDL1, FGFBP2, RPS3A, RAMP3, MPST, BRIP1, MAD2L1BP, IGHV4-39, EXOSC10, C6orf62, SINHCAF,
MEMO1, PFDN4, SLC66A1LP, DHX30, AKAP8L, ARB2A, FAM199X, ST8SIA5, ST20, CLINT1, RASAL1, RGL1, TBC1D8B, CYP27C1, PIWIL2, BLOC1S5-TXNDC5, ITGA3, PQBP1, TRIP12, DEK, IL17RE, MTMR14, TNC, HAPSTR1, CLDN18,
FBXL6, GYG1, CCS, RSRC2, TOR3A, SLFN13, LRRC1, RALGAPA2, SLC25A27, BLOC1S5, SMG9, NRARP, UBL3, CRELD2, THOP1, CAPN2, TRIM68, SDK2, ETFBKMT, PDCD6IP, GPRIN1, P2RY12, NDUFC2-KCTD14, UBA3, TBCK,
MIEF2, SCN3B, FBXO30, WDR91, PHLDB1, BAP1, RTN4R, OTUD5, AGBL3, DDX59, ERLEC1, CTDSPL2, MTMR1, KCNQ1, SAP130, AOX1, FNBP1L, MARVELD1, SLC25A29, KIAA0408, CDC5L, SLC5A1, SEC14L5, LITAFD, SLC60A1,
ITGB2, CDC20, RDH8, EPGN, TLE6, SLC2A10, SNF8, OR52N2, POLR1B, YARS1, FARSA, MOCS1, DNAJC14, PHC1, SLCO4A1, MRPL35, PUS7L, MAEA, CELF5, DAGLB, MRPL39, LONP2, SHISA9, LETM1, ZNF587,
PREX2, GPBP1L1, HMSD, WDFY4, EEF1G, FGFRL1, THOC6, BRWD3, C6orf163, PHF1, TMEM127, EHMT2, APEX2, MAP4K4, TUBB, CALHM2, RSAD2, SPAG17, UBR7, SELENOW, MCF2L2, OPRM1, PFDN6, SLC25A13, KRI1,
MCM3, METTL25B, MIA3, N4BP2L1, ZFR2, ATP5MF-PTCD1, STX12, STK38, LRRC8B, ENTPD5, DCLK1, RITA1, PEX11A, PIP5K1A, OSBP, COMTD1, INHBA, EDDM13, TRPT1, SIAH2, CASP9, DDX11, CLIC4, EDDM3B, BBS9,
RNF138, CRACDL, SLC7A2, FRA10AC1, LGALSL, GAL3ST1, LRRC58, PLCG1, TMEM231, CCDC93, CNTNAP1, SKIC8, ELMOD2, ANTXR1, BST2, U2SURP, TMEM126A, DGKI, KLF7, GGN, FANCG, DCUN1D2, HMG20A, MED18, CNOT4,
EXD1, GLTP, MELTF, DNTTIP1, FAM174C, DRC11, HTT, MCM3AP, CD86, ARID3B, FSD1L, URB2, MEP1B, NCF4, LDHD, ZNF763, SLC1A5, MAP3K8, NYNRIN, IWS1, GFPT2, YOD1, GFRA1, NUPR1, CGGBP1,
BRINP2, POFUT2, PCDHA4, HINT1, SLFNL1, CCND3, ARHGAP17, NIT2, STX2, SPRY1, NDUFA12, CDC42BPB, BTBD7, AGBL2, TMEM232, CDKN2C, NT5DC3, ZNF117, TDRD12, SVBP, ETF1, ARIH2, RBM17, ABCA1, CASKIN2,
NIM1K, OR4Q3, PATL1, AKTIP, PKM, ADAM29, MYCBPAP, PPP3CA, HERC3, IK, SAMHD1, ZFYVE16, SSR2, PEMT, TRIP11, ATP5F1A, CENPN, KPNA6, CDV3, STT3A, PCNX2, ZNF474, AIM2, EIF2B2, DFFB,
DNAJC11, LRBA, THBS1, COPRS, VOPP1, OR5B17, PABPN1, SPATA18, ROR1, PELI3, PALM2AKAP2, ZNF347, SULT1A2, PRR3, APCDD1L, C19orf81, ENHO, GALT, SDC1, NUP37, ZFAND1, GALNT12, SLC30A4, TUFM, SCYL2,
UBE2L5, HMGXB3, KLC1, PLAT, C3orf86P, TGFB3, VPS36, SYS1, DDX19B, NARF, ZP3, KIAA2013, GJC2, NFIA, SERP1, CEMIP2, NOCT, CCDC32, CYP2B6, MTHFD1L, GNPNAT1, IFTAP, TCEANC2, C1orf21, ANP32A,
MMP19, PPP1R42, SLC4A7, COL11A1, OR13C2, PRICKLE3, KRABD4, AHSA2P, HTR3E, SP100, EFL1, PLEKHM1, CD320, RD3, PTHLH, RECQL4, IDE, CSRP1, LMO4, ANKS6, CC2D2B, TECTB, SPATA6, PLA2G2E, SGMS2,
INTS6, TSN, ATP6V1C2, TUBB1, CDH24, CELF4, HTR1A, NME1, MYG1, ZNF329, RNF7, HOXC8, POLR3C, VWA3B, TECTA, AP3M2, OXNAD1, ZNF543, RNF115, MCM6, C14orf39, RPL22L1, KTI12, CCT5, IPPK,
OSBPL11, XKR9, MAFF, GPCPD1, ALDH18A1, RPS17, GPX1, MLH1, PRMT2IP, PPP2R1A, TET2, SRM, GH2, RIPOR3, CCDC177, ANKRD65, DDR1, PANK2, PCGF3, ZNF142, TRIM35, SEC16B, CFAP210, S100A6, CNRIP1,
CDH19, CYB5D1, KCNG3, VPS50, SV2B, MRPS15, STK33, NFIB, ALCAM, MAP3K7, HLF, ARSF, XKR5, KCTD21, ACOT6, CLVS1, MYPOP, XRCC6, RNH1, ERCC1, TRAV20, CAVIN1, METTL2B, ALB, SARDH,
SYNPO, SERPINE2, ATF7, KANK4, UPK3BL1, ACAA2, BPIFB1, HPS6, PCYT1A, RNF220, ROR2, PRKDC, IMPDH1, IL17RA, ID2, ANPEP, SMG1, RAB18, TRAF7, CBFB, AXIN1, COMMD7, SACK1D, TMEM255B, CTSK,
TDRD9, MLKL, PARD3B, CTBP1, HCCS, NSUN5, NELFA, MED30, CTIF, DOK1, IGLV6-57, AP3B1, UBE2T, PGM2, IL1R1, INVS, TRPC4, SALL2, NRAP, NDUFB4, RXFP4, BCAM, CACNA2D4, TMEM267, SLC9A8,
SCAMP2, PTMS, ESYT1, BCS1L, FBXO28, DHX33, FTHL17, MAPK3, PPP4R3A, MOB3C, STEAP1B, SDCCAG8, CARM1, ADCY9, AAMP, TUBE1, KIF21B, LYPD1, KLHL23, ADSS2, CDH26, ZFAND5, HAUS3, USP26, ZAP70,
UBE2D2, SMARCD3, TINF2, RALA, RBM15B, TIGD1, RPN2, PPEF1, CSRP3, PIGQ, TNFSF10, MCM2, LANCL3, PGA5, SOX7, MCAM, NXT1, RABGGTB, LLGL2, RGPD8, ARHGEF39, RPL19, BSG, CRIP3, HNRNPA0,
GPT2, KCNJ16, RAB1B, COL4A2, BLNK, SNRPD3, UBE4B, BCORL1, PRDX5, SYT1, SH3BP2, TRIM31, PPP2R5E, SLC1A4, VKORC1L1, ZSCAN10, SETD3, EPB41L3, HOXD10, ANKLE1, DUS4L, VWA7, GUCY1A2, F2RL2, RORA,
KRTAP9-3, NFS1, AP5B1, ANKRD39, HID1, PTPN12, ANKHD1-EIF4EBP3, TANGO2, KCTD13, CA9, ARHGEF3, ARMC2, KDM6A, ILF3, PELI1, AMMECR1L, ZNF785, ANKRD53, SLC39A13, MT-ND6, DNAJC24, AKNAD1, TSNARE1, EXD3, TAF4
